Organism: Schizosaccharomyces pombe
Source: Gene Ontology annotations
Aspect: molecular function
Evidence codes: IBA biological aspect of ancestor; IDA direct assay

Genes annotated directly (1):
- plr1 (pyridoxal reductase Plr1): enables, IDA PMID:10438489; IBA

Genes annotated directly: enables, IBA (4):
akr7, SPOM_SPAC3A11.11C, SPOM_SPBC215.11C, yak3

Further genes annotated to more specific terms (6):
SPOM_SPAC19G12.09, SPOM_SPAC26F1.07, SPOM_SPAC2F3.05C, SPOM_SPAP32A8.02, SPOM_SPBC28F2.05C, SPOM_SPBC8E4.04

GO term: alcohol dehydrogenase (NADP+) activity
Catalysis of the reaction: an alcohol + NADP+ = an aldehyde or ketone + NADPH + H+.
Identifier: GO:0008106
Synonyms: alcohol:NADP dehydrogenase activity; aldehyde reductase (NADPH) activity; NADP-aldehyde reductase activity
Parent terms: is a alcohol dehydrogenase [NAD(P)+] activity
Child terms with annotated genes: aldose reductase (NADPH) activity (6); pyridoxine 4-dehydrogenase (NADP+) activity (2)
